# phagocytosis (GO:0006909)

Organism: Homo sapiens
Source: miEAA, GO Annotations indirect mature

microRNAs (635):
hsa-miR-449a, hsa-miR-1266-3p, hsa-miR-1233-5p, hsa-miR-6743-3p, hsa-miR-4778-3p, hsa-miR-183-3p, hsa-miR-6756-3p, hsa-miR-6765-3p, hsa-miR-6129, hsa-miR-3192-3p, hsa-miR-548ac, hsa-miR-3617-5p, hsa-miR-16-5p, hsa-miR-339-5p, hsa-miR-206, hsa-miR-1288-3p, hsa-miR-425-5p, hsa-miR-5004-3p, hsa-miR-5703, hsa-miR-3616-3p, hsa-miR-4697-3p, hsa-miR-6884-5p, hsa-miR-5690, hsa-miR-4692, hsa-miR-6716-5p,
hsa-miR-4436a, hsa-miR-548ai, hsa-let-7f-2-3p, hsa-miR-6715b-3p, hsa-miR-6741-5p, hsa-miR-3132, hsa-miR-877-3p, hsa-miR-7703, hsa-miR-3120-5p, hsa-miR-4537, hsa-miR-876-5p, hsa-miR-2276-3p, hsa-miR-518b, hsa-miR-25-5p, hsa-miR-6133, hsa-miR-485-5p, hsa-miR-3179, hsa-miR-4514, hsa-miR-196a-3p, hsa-miR-223-5p, hsa-miR-98-3p, hsa-miR-4516, hsa-miR-6826-3p, hsa-miR-545-5p, hsa-miR-527,
hsa-miR-181a-5p, hsa-miR-4515, hsa-miR-384, hsa-miR-125b-2-3p, hsa-miR-466, hsa-miR-4766-5p, hsa-miR-1972, hsa-miR-152-3p, hsa-miR-1908-3p, hsa-miR-6856-5p, hsa-miR-5006-3p, hsa-miR-4328, hsa-miR-15b-5p, hsa-miR-153-3p, hsa-miR-137-3p, hsa-miR-139-3p, hsa-miR-4695-5p, hsa-miR-671-3p, hsa-miR-7-5p, hsa-miR-583, hsa-miR-1226-3p, hsa-miR-519b-3p, hsa-miR-3664-3p, hsa-miR-588, hsa-let-7i-5p,
hsa-miR-4270, hsa-miR-218-5p, hsa-miR-518d-3p, hsa-miR-4798-5p, hsa-miR-4301, hsa-miR-6864-3p, hsa-miR-27a-3p, hsa-miR-216a-3p, hsa-miR-8073, hsa-miR-603, hsa-miR-106a-5p, hsa-miR-1277-5p, hsa-miR-7158-3p, hsa-miR-1307-3p, hsa-miR-4772-3p, hsa-miR-362-3p, hsa-miR-4521, hsa-miR-197-3p, hsa-miR-4453, hsa-miR-4762-3p, hsa-miR-7109-5p, hsa-miR-4732-3p, hsa-miR-149-5p, hsa-miR-3934-5p, hsa-miR-4528,
hsa-miR-126-3p, hsa-miR-1910-5p, hsa-miR-6875-3p, hsa-miR-4770, hsa-miR-30b-5p, hsa-miR-5583-3p, hsa-miR-4786-5p, hsa-miR-6815-3p, hsa-miR-4724-3p, hsa-miR-6868-5p, hsa-miR-4306, hsa-miR-2392, hsa-miR-19a-5p, hsa-miR-4258, hsa-miR-548b-3p, hsa-miR-133b, hsa-miR-6791-5p, hsa-miR-548h-3p, hsa-miR-1285-5p, hsa-miR-4684-5p, hsa-miR-596, hsa-miR-19b-2-5p, hsa-miR-301a-3p, hsa-miR-8053, hsa-miR-4421,
hsa-miR-6088, hsa-miR-4668-3p, hsa-miR-3529-3p, hsa-miR-6818-3p, hsa-miR-4655-5p, hsa-miR-3609, hsa-miR-181b-2-3p, hsa-miR-650, hsa-miR-519c-3p, hsa-miR-377-5p, hsa-miR-5004-5p, hsa-miR-3667-3p, hsa-miR-149-3p, hsa-miR-4428, hsa-miR-6758-5p, hsa-miR-518a-5p, hsa-miR-3155b, hsa-miR-449c-5p, hsa-miR-6881-3p, hsa-miR-381-3p, hsa-miR-619-5p, hsa-miR-375-3p, hsa-miR-4742-5p, hsa-miR-6721-5p, hsa-miR-764,
hsa-miR-4720-5p, hsa-miR-6513-3p, hsa-miR-3672, hsa-miR-614, hsa-miR-651-3p, hsa-miR-6727-5p, hsa-miR-146a-5p, hsa-miR-8485, hsa-miR-3605-5p, hsa-miR-455-3p, hsa-miR-6511a-5p, hsa-miR-4279, hsa-miR-199a-3p, hsa-miR-6883-5p, hsa-miR-216b-5p, hsa-miR-6845-3p, hsa-miR-3941, hsa-miR-3162-5p, hsa-miR-4707-5p, hsa-miR-548aj-5p, hsa-miR-1185-1-3p, hsa-miR-342-3p, hsa-miR-409-3p, hsa-miR-5010-5p, hsa-miR-548at-5p,
hsa-miR-1286, hsa-miR-2277-3p, hsa-miR-4485-5p, hsa-miR-511-3p, hsa-miR-3681-3p, hsa-miR-1283, hsa-miR-6763-3p, hsa-miR-665, hsa-miR-4644, hsa-miR-3158-3p, hsa-miR-548ah-5p, hsa-miR-3150b-3p, hsa-miR-34b-3p, hsa-miR-130a-3p, hsa-miR-4295, hsa-miR-199a-5p, hsa-miR-671-5p, hsa-miR-34b-5p, hsa-miR-203b-3p, hsa-miR-4803, hsa-miR-4446-5p, hsa-miR-5588-5p, hsa-miR-8057, hsa-miR-7-1-3p, hsa-miR-6127,
hsa-miR-802, hsa-miR-5589-3p, hsa-miR-6871-5p, hsa-miR-4755-3p, hsa-miR-6748-3p, hsa-miR-3613-3p, hsa-miR-136-3p, hsa-miR-1247-3p, hsa-miR-4659a-3p, hsa-miR-4478, hsa-miR-5002-3p, hsa-miR-4709-5p, hsa-miR-4787-5p, hsa-miR-3913-3p, hsa-miR-31-5p, hsa-miR-212-3p, hsa-miR-483-5p, hsa-miR-6795-5p, hsa-miR-6516-5p, hsa-miR-630, hsa-miR-3065-3p, hsa-miR-548g-5p, hsa-miR-499a-3p, hsa-miR-615-3p, hsa-miR-1228-3p,
hsa-miR-7-2-3p, hsa-miR-4292, hsa-miR-146b-5p, hsa-miR-1197, hsa-miR-7152-5p, hsa-miR-6867-5p, hsa-miR-5705, hsa-miR-148a-3p, hsa-miR-520g-3p, hsa-miR-548t-5p, hsa-miR-5094, hsa-miR-135b-5p, hsa-miR-3913-5p, hsa-miR-139-5p, hsa-miR-23b-3p, hsa-miR-5007-5p, hsa-miR-195-5p, hsa-miR-4796-3p, hsa-miR-3151-3p, hsa-miR-450a-1-3p, hsa-miR-6799-5p, hsa-miR-6741-3p, hsa-miR-140-5p, hsa-let-7b-3p, hsa-miR-135a-5p,
hsa-miR-320a-3p, hsa-miR-605-3p, hsa-miR-3666, hsa-miR-1288-5p, hsa-miR-6760-5p, hsa-miR-4709-3p, hsa-miR-514a-3p, hsa-miR-190a-3p, hsa-miR-744-5p, hsa-miR-765, hsa-miR-198, hsa-miR-548d-3p, hsa-miR-5088-5p, hsa-miR-4659b-3p, hsa-miR-130b-3p, hsa-miR-4457, hsa-miR-6746-5p, hsa-miR-641, hsa-miR-3121-3p, hsa-miR-6742-3p, hsa-miR-4728-5p, hsa-miR-4683, hsa-miR-30d-5p, hsa-miR-6736-5p, hsa-miR-222-3p,
hsa-miR-340-5p, hsa-miR-299-5p, hsa-miR-221-3p, hsa-miR-6751-3p, hsa-miR-4455, hsa-miR-6890-3p, hsa-miR-4506, hsa-miR-3663-5p, hsa-miR-10b-5p, hsa-miR-1910-3p, hsa-miR-4525, hsa-miR-4722-5p, hsa-miR-4632-5p, hsa-miR-4435, hsa-miR-125a-3p, hsa-miR-449b-5p, hsa-miR-4476, hsa-miR-524-5p, hsa-miR-3622b-5p, hsa-miR-4433a-3p, hsa-miR-20a-5p, hsa-miR-4638-5p, hsa-miR-4308, hsa-miR-155-5p, hsa-miR-6499-3p,
hsa-miR-6778-5p, hsa-miR-30c-2-3p, hsa-miR-4698, hsa-miR-23a-3p, hsa-miR-4434, hsa-miR-4452, hsa-miR-19b-1-5p, hsa-miR-195-3p, hsa-miR-454-3p, hsa-miR-6511b-5p, hsa-miR-519a-3p, hsa-miR-6840-3p, hsa-miR-219a-2-3p, hsa-miR-1468-3p, hsa-miR-155-3p, hsa-miR-106b-5p, hsa-miR-5699-3p, hsa-miR-138-2-3p, hsa-miR-8086, hsa-miR-942-5p, hsa-miR-6795-3p, hsa-miR-183-5p, hsa-miR-4649-3p, hsa-miR-4741, hsa-miR-32-5p,
hsa-miR-874-5p, hsa-miR-7843-5p, hsa-miR-4795-5p, hsa-miR-605-5p, hsa-miR-4307, hsa-miR-548s, hsa-miR-4493, hsa-miR-498-5p, hsa-miR-6750-5p, hsa-miR-17-5p, hsa-miR-5011-5p, hsa-miR-3123, hsa-miR-1303, hsa-miR-526b-5p, hsa-miR-29b-3p, hsa-miR-5685, hsa-miR-6735-5p, hsa-miR-1269a, hsa-miR-1301-3p, hsa-miR-7162-5p, hsa-miR-6780a-3p, hsa-miR-3928-3p, hsa-miR-6083, hsa-miR-186-5p, hsa-miR-2052,
hsa-miR-769-5p, hsa-miR-6770-5p, hsa-miR-19b-3p, hsa-miR-6828-5p, hsa-miR-450b-5p, hsa-miR-6887-3p, hsa-miR-181b-5p, hsa-miR-3689c, hsa-miR-377-3p, hsa-miR-6077, hsa-miR-193b-3p, hsa-miR-5699-5p, hsa-miR-4755-5p, hsa-miR-4325, hsa-miR-7106-5p, hsa-miR-6879-5p, hsa-miR-3131, hsa-miR-30a-5p, hsa-miR-548z, hsa-miR-6878-5p, hsa-miR-1229-3p, hsa-miR-3122, hsa-miR-9500, hsa-miR-205-5p, hsa-miR-6124,
hsa-miR-5587-3p, hsa-miR-3187-3p, hsa-miR-221-5p, hsa-miR-6086, hsa-miR-6502-3p, hsa-miR-4257, hsa-miR-3942-3p, hsa-miR-3133, hsa-miR-944, hsa-miR-3163, hsa-miR-6779-5p, hsa-miR-6895-3p, hsa-miR-1827, hsa-miR-223-3p, hsa-miR-516b-3p, hsa-miR-539-5p, hsa-miR-518c-3p, hsa-miR-6887-5p, hsa-miR-4456, hsa-miR-6761-5p, hsa-miR-1273h-5p, hsa-miR-499b-3p, hsa-miR-203a-3p, hsa-miR-496, hsa-miR-93-5p,
hsa-miR-181c-5p, hsa-miR-1262, hsa-miR-433-3p, hsa-miR-34c-5p, hsa-miR-3130-3p, hsa-miR-6754-5p, hsa-miR-1269b, hsa-miR-122-5p, hsa-miR-6131, hsa-miR-3910, hsa-miR-548n, hsa-miR-30e-5p, hsa-miR-363-3p, hsa-miR-4742-3p, hsa-miR-5008-5p, hsa-miR-3074-3p, hsa-miR-6894-5p, hsa-miR-6825-5p, hsa-miR-4690-3p, hsa-let-7b-5p, hsa-miR-6888-5p, hsa-miR-146a-3p, hsa-miR-7515, hsa-miR-513b-5p, hsa-miR-7704,
hsa-miR-4784, hsa-miR-670-3p, hsa-miR-1199-5p, hsa-miR-26b-3p, hsa-miR-3929, hsa-miR-518f-3p, hsa-miR-410-3p, hsa-miR-6731-5p, hsa-miR-4707-3p, hsa-miR-1224-5p, hsa-miR-21-5p, hsa-miR-1207-5p, hsa-miR-4701-3p, hsa-miR-125a-5p, hsa-miR-505-5p, hsa-miR-4763-3p, hsa-miR-7851-3p, hsa-miR-4681, hsa-miR-1976, hsa-miR-6811-5p, hsa-miR-940, hsa-miR-4284, hsa-miR-497-3p, hsa-miR-19a-3p, hsa-miR-296-3p,
hsa-miR-6785-5p, hsa-miR-1-3p, hsa-miR-6822-5p, hsa-miR-4539, hsa-miR-570-5p, hsa-miR-1284, hsa-miR-887-5p, hsa-miR-324-3p, hsa-miR-196a-5p, hsa-miR-148b-3p, hsa-miR-548az-5p, hsa-miR-769-3p, hsa-miR-4251, hsa-miR-4324, hsa-miR-6893-5p, hsa-miR-2355-5p, hsa-miR-181d-5p, hsa-miR-658, hsa-miR-2467-3p, hsa-miR-5584-5p, hsa-miR-873-5p, hsa-miR-7111-3p, hsa-miR-4436b-3p, hsa-miR-495-3p, hsa-miR-6130,
hsa-miR-5000-3p, hsa-miR-3689b-3p, hsa-miR-4694-3p, hsa-miR-144-5p, hsa-miR-185-5p, hsa-miR-593-3p, hsa-miR-518e-3p, hsa-miR-5089-5p, hsa-miR-519d-3p, hsa-miR-9-5p, hsa-miR-6776-5p, hsa-miR-3074-5p, hsa-miR-4510, hsa-miR-548bb-3p, hsa-miR-1257, hsa-miR-6807-5p, hsa-miR-92a-3p, hsa-miR-16-2-3p, hsa-miR-182-5p, hsa-miR-34a-5p, hsa-miR-1-5p, hsa-miR-6732-3p, hsa-miR-4691-3p, hsa-let-7a-3p, hsa-miR-1248,
hsa-miR-192-5p, hsa-miR-6778-3p, hsa-miR-6788-5p, hsa-miR-25-3p, hsa-miR-6891-5p, hsa-miR-548ag, hsa-miR-4751, hsa-miR-6782-5p, hsa-miR-26b-5p, hsa-miR-6872-3p, hsa-miR-5579-3p, hsa-miR-2114-5p, hsa-miR-6780a-5p, hsa-miR-1260b, hsa-miR-4666a-3p, hsa-miR-6873-5p, hsa-miR-27b-3p, hsa-miR-301b-3p, hsa-miR-526b-3p, hsa-miR-30c-5p, hsa-miR-4717-5p, hsa-miR-3689a-3p, hsa-miR-6841-3p, hsa-miR-3202, hsa-miR-6079,
hsa-miR-6853-5p, hsa-miR-184, hsa-miR-92b-3p, hsa-miR-4701-5p, hsa-miR-367-3p, hsa-miR-24-3p, hsa-miR-4793-3p, hsa-miR-7850-5p, hsa-miR-3685, hsa-miR-520h, hsa-miR-6765-5p, hsa-miR-4538, hsa-miR-514b-3p, hsa-miR-338-5p, hsa-miR-4442, hsa-miR-506-5p, hsa-miR-3154, hsa-miR-545-3p, hsa-miR-187-5p, hsa-miR-1199-3p, hsa-miR-518a-3p, hsa-miR-300, hsa-miR-6760-3p, hsa-miR-544b, hsa-miR-4716-5p,
hsa-miR-5688, hsa-miR-1304-3p, hsa-miR-1281, hsa-miR-143-3p, hsa-miR-4446-3p, hsa-miR-6808-5p, hsa-miR-548g-3p, hsa-miR-4799-3p, hsa-miR-124-3p, hsa-miR-3612, hsa-miR-548x-5p, hsa-miR-6876-5p, hsa-miR-5580-5p, hsa-miR-6506-5p, hsa-miR-4781-3p, hsa-miR-3915, hsa-miR-3173-3p, hsa-miR-520d-5p, hsa-miR-6818-5p, hsa-miR-548aw, hsa-miR-134-5p, hsa-miR-4311, hsa-miR-3691-3p, hsa-miR-1200, hsa-miR-1290,
hsa-miR-4293, hsa-miR-1229-5p, hsa-miR-141-5p, hsa-miR-30b-3p, hsa-miR-6771-5p, hsa-miR-34a-3p, hsa-miR-4635, hsa-miR-335-5p, hsa-miR-144-3p, hsa-miR-3155a, hsa-miR-4675, hsa-miR-7112-5p, hsa-miR-6871-3p, hsa-miR-449b-3p, hsa-miR-611, hsa-miR-4738-3p, hsa-miR-6847-5p, hsa-miR-1237-3p, hsa-miR-132-3p, hsa-miR-1185-2-3p, hsa-miR-4672, hsa-miR-516a-3p, hsa-miR-103a-2-5p, hsa-miR-562, hsa-miR-197-5p,
hsa-miR-548ba, hsa-miR-3658, hsa-miR-7160-5p, hsa-miR-3197, hsa-miR-29a-3p, hsa-miR-9-3p, hsa-miR-15a-5p, hsa-miR-6513-5p, hsa-miR-4286, hsa-miR-4262, hsa-miR-128-3p, hsa-miR-6868-3p, hsa-miR-103b, hsa-miR-4740-5p, hsa-miR-4441, hsa-miR-574-5p, hsa-miR-548c-3p, hsa-let-7f-1-3p, hsa-miR-8085, hsa-miR-20b-5p, hsa-miR-3127-3p, hsa-miR-4708-3p, hsa-miR-6817-3p, hsa-miR-30c-1-3p, hsa-miR-548f-5p,
hsa-miR-29c-3p, hsa-miR-6126, hsa-miR-10a-5p, hsa-miR-215-5p, hsa-miR-205-3p, hsa-miR-3167, hsa-miR-329-3p, hsa-miR-618, hsa-miR-484, hsa-miR-101-3p
